ZNF764 (zinc finger protein 764)
Homo sapiens, ChEA3 tissue library, osteoblast

Content: genes co-expressed with the factor in samples of this tissue

Co-expressed genes (300):
ATXN7L3, STRN4, MARK2, CASKIN2, YTHDF1, FOXO3B, ZNF512B, INTS15, TMEM161A, ZNF696, FOXK2, CHERP, PRR12, CSNK1D, MRTFA, BRD4, ZCCHC3, MAP7D1, FRS3, SLC5A6, MGRN1, MAML1, NADK, FBXO46, SYDE1,
TTYH3, PRRC2A, PPRC1, WDR6, ZNF777, NCOA5, MAPKAPK2, CARM1, HCFC1, ATN1, SIN3B, HNRNPA0, ZC3H3, TAB1, SRF, REXO1, ZNF598, DENND4B, CACTIN, ARID1A, BRD3, NOL6, CSNK1E, TCF3, PI4KB,
PYGO2, TMEM184B, GNA11, EDC4, ZCCHC18, ATP13A1, TEAD2, PHF2, LL0XNC01-240C2.1, FSCN1, TUSC1, TAF6, ZNF703, FBRSL1, WIZ, ZNF629, SUFU, REPIN1, TBC1D13, CHST10, PRICKLE3, DGCR2, TRIM27, AHDC1, ZFPM1,
RAVER1, ZNF319, SLC4A2, ATP1A1, AMPD2, SAFB, TFE3, TEAD3, AKT1, B3GALT6, SCAF1, SLC25A22, KMT2D, DUSP7, SLC12A9, GTF3C1, GMIP, ZNF362, LRRC14, DOLK, SORBS3, EPHB4, HIRA, PRRC2B, ZNF865,
PRCC, ZNF142, DBN1, CUEDC1, ERBB2, MIGA2, CAD, ZBTB45, RTL10, FBRS, PPP1R9B, ZYX, NEURL4, SPATA2, TNPO2, ARHGEF1, SETD1B, SETD1A, EMC10, PTPN23, ZC3H7B, ALKBH4, CDC42EP1, CNOT3, MTA1,
MLXIP, KLHL25, AGRN, CDC42EP4, RAI1, PTK7, PLAGL2, TECPR2, MYBBP1A, TUT1, CISH, UPF1, NCOR2, TAOK2, TAF4, PRR22, GTPBP3, KMT2B, BCL9, SLC45A4, CSNK1G2, CPSF1, BCL9L, ATP5MF-PTCD1, CLPTM1,
INTS5, HIC2, RHOT2, NECTIN2, GLYR1, SMG5, SMARCA4, HNRNPUL2-BSCL2, SEMA4G, IMPDH1, TMEM109, TRAPPC14, MARVELD1, SLC25A25, LRFN4, MGAT1, PCBP4, SPOUT1, FAM222B, RANBP10, SCRIB, FBXO31, RCC1L, GPSM1, CCAR2,
TOR2A, RUSF1, EMILIN1, ZNF775, RCC2, MIDN, UBTF, SLC52A2, PRR14, USP20, FGD1, AC002310.11, RERE, POM121, SLC35A2, DGAT1, WDR4, SMPD4, ATXN7L2, CMTM1, PTBP1, PIP5K1C, GMEB2, BICRA, C19orf73,
TGFB1I1, RIC8A, ANAPC2, C17orf100, SCAF4, SEMA6C, PHF8, MUM1, CTBP1, KLC2, PPIL2, CSK, SLC35C1, VPS37C, ATXN7L3B, EIF4G1, BCAR1, ATXN2L, ALG12, TRRAP, FAM53A, POR, ID3, AREL1, ANKRD52,
MYPOP, ZNF618, XPO6, ATXN1L, NAXD, ZC3H4, NUP62, GRIN2D, EFNA4, SRRT, SERPINH1, WDR5, MED24, NPRL3, NXN, SLC61A1, PHETA2, CRAMP1, PCNX3, SRCAP, CNOT12, MEX3A, H3P6, UFSP1, EHMT1,
ESRRA, ZDHHC18, TADA2B, SF1, RIN3, TRIM65, PLCG1, MIER2, ZBTB39, MAU2, TBC1D25, PPAN-P2RY11, ZNF579, SEC16A, CPSF7, ATG4D, AP2A1, PDLIM7, TMEM121, RBM15B, INPPL1, FHIP2B, MYH10, ARMC7, AXIN1,
ATP2A2, PIAS4, CREBBP, LARP1, WDR82, TMCO6, POLR3D, SEC24C, ADAT3, FAM171A2, DCAF7, MAGED4, ACTN4, ZNF384, DAZAP1, NDOR1, CHST14, SYN1, TAF1C, DNAJC11, HPS6, LRCH4, HDAC7, RTL8C, TGIF2
